Benign neoplasm of breast
Homo sapiens, Enrichr library DisGeNET

Set type: genes associated with a disease
Resource: https://www.disgenet.org

Genes (26):
AURKA, BRCA1, BRCA2, CARM1, CST6, CTAG1A, CTAG1B, DUSP1, ESR1, ESR2, HPN, MMP11, MYOM2, NDC80, NR1D1, OCA2, PRL, PRLR, RASSF1, RPLP2, S100A4, SPP1, TGFB1, THRA, TIMP1,
TMPRSS3
